Gene-disease associations from all sources, text mining included, DisGeNET
Organism: Homo sapiens
Each line gives the genes, then the name.

HLA-DRA, KRT81, KRT83, KRT86 -> Perifollicular hyperkeratosis
PSEN1, PSENEN -> Perifolliculitis
TNF -> Perifolliculitis capitis abscedens
GUCA1A, GUCY2D, PRPH2, PROM1, PRPF31 -> Perifoveal ring of hyperautofluorescence
IGF2, CTNNB1, SIX1 -> Perilobar nephroblastomatosis
BGN, ESR1, MYD88, TRIM69, TICAM1 -> Perimyocarditis
APOE, F5 -> Perinatal arterial ischemic stroke
APOE, CASP3, OXTR -> Perinatal brain damage
KCNMA1 -> Perinatal death
EGF -> Perinatal disorder
PDR -> Perinatal hepatitis
UGT1A1 -> Perinatal jaundice
SLC25A13 -> Perinatal jaundice due to inspissated bile syndrome
ELANE, COPA, SP110, SLC7A7, SLC35A1 -> Perinatal pulmonary hemorrhage
PIEZO2 -> Perinatal respiratory distress
MTM1 -> Perinatal respiratory failure
MTHFR, F5, LPA -> Perinatal stroke
RECQL4, TCTN3 -> Perineal fistula
NOTCH2 -> Periocular capillary hemangioma
RPGRIP1, FRMD7 -> Periodic Alternating Nystagmus
MEFV -> Periodic fever, aphthous stomatitis, pharyngitis, and adenopathy syndrome [PFAPA]
ATP6, ATP8 -> Periodic paralysis with later-onset distal motor neuropathy
CACNA1S -> Periodic paralysis with transient compartment-like syndrome
IL10 -> Periodontal Abscess
VEGFA -> Periodontal Atrophy
CST2, IL1A, IL1B, TNF -> Periodontal Attachment Loss
FGF2 -> Periodontitis, Acute Nonsuppurative
CTSC -> Periodontitis, Aggressive, 1
TRPV1 -> Perioral Dermatitis
BTD, HLCS, NCF4 -> Perioral eczema
CSF3, GNRH1, IFNA2, IL6, OXT -> Periorbital Headache
EDA, STK11, EDAR, KIF15, EDARADD -> Periorbital hyperpigmentation
CSF1, SCD -> Periorbital swelling
CDH11, DHCR7, EDA, EDAR, EDARADD -> Periorbital wrinkles
CDK4, IGF1, IGF2, MDM2, IMP3 -> Periosteal Osteosarcoma
COL1A1 -> Periosteal thickening of long tubular bones
SLCO2A1, HPGD -> Periostosis
TUB, SCAPER, POMGNT1, COL18A1 -> Peripapillary atrophy
NRL, TEAD1 -> Peripapillary chorioretinal atrophy
STAT3, AKAP13 -> Peripartum cardiomyopathy
